# PRKAA2 (protein kinase AMP-activated catalytic subunit alpha 2)

Organism: Homo sapiens
Source: KEA3, GTEx.coexp library
Content: genes co-expressed with the kinase across GTEx samples

Co-expressed genes (300):
ART3, DPF3, DHRS7C, RPL3L, PHYH, LRRC20, PDLIM5, PCBD2, MYO18A, FHL3, TNNC1, COQ7, CAND2, CAP2, TMEM38B, CUL4A, ZYG11B, NDUFV2, MTLN, KCNJ11, DLAT, PACSIN3, NFU1, PERM1, KCNA7,
DUSP3, CLIC5, COQ10A, NIPSNAP3B, ADSL, GRIP2, PKIA, ACADM, TIMM21, FBXO40, MRPL15, OPTN, JPH1, KLHL31, TMEM38A, NDUFS1, VDAC3, ZNF41, OGDH, ENO3, POPDC3, POPDC1, HADHA, PRKACA, MLYCD,
TMEM143, PDHB, LMOD3, FYCO1, SAMM50, ANKRD23, XIRP2, RPUSD4, COPS5, CACNG6, USP28, ASB8, UBE2D4, SYNPO, SMIM30, PPP2R3A, KBTBD13, CACNA2D1, SYPL2, NFE2L1, MRPS9, MRS2, PRADC1, MYOM3, COQ8A,
ALPK3, CISD1, IDH2, TMOD4, SLC25A12, MYOM2, LDB3, NDUFAF5, CDC37L1, RAB12, CAMK2D, TRIM54, MAPDA, SGCG, CS, PROB1, ADSS1, RRAGD, APOBEC2, TMEM182, CASQ2, NDUFAB1, CMYA5, HJV, SGCA,
CKM, COQ9, PEBP4, MLIP, SMYD1, NAA30, SUCLA2, MB, PDHA1, ASB14, PYGM, MYO18B, RBM18, CHCHD3, ATE1, KPNA4, PGPEP1L, SDHB, KLHL41, ATP2A2, SCHIP1, ASB16, ARIH2, PHKG1, UBAC1,
ACO2, SMCO1, NRAP, CSRP3, DLD, PPP2R3B, ANO5, PTP4A3, AGL, MACROD1, CUTC, USO1, DCAF6, PSMD7, NDUFB10, USP13, ASB2, UBR3, UNC45B, CCDC43, EEF1A2, SPTB, LRRC39, PDHX, NEXN,
RETREG1, RYR1, NDUFB3, COX5A, PLPP7, VDAC1, UBE3A, NDUFA6, GTPBP8, MFN2, CFAP61, VWA8, SLC2A4, RILPL1, DUSP26, GPD1L, TRPT1, TCAP, IDH3A, MRPS7, UQCC1, NDUFC1, FUNDC2, UQCRFS1, IMMT,
TACC2, C19orf47, CUL5, LSMEM2, GNPAT, NIPSNAP2, TRDN, TAF12-DT, LARGE1, MYPN, RPP14, MAP3K20, STAC3, LRRC47, KLHL34, FXR2, BZW2, UQCRC1, SDHA, DNAJC19, COX10, YAF2, COX7A1, PDLIM3, SPAG7,
HSPB3, LRRC2, EYA4, ALKBH5, C10orf71, CKMT2, ECSIT, PDK2, SH3BGR, TMOD1, HSPB7, NNT, RBM24, COX7B, LMOD2, PFKM, SMPX, SLN, C22orf39, HRC, POPDC1-AS1, DTWD2, HSPB8, OBSCN, MYOZ1,
SLC25A4, HSF2, TIMMDC1, GOT2, CACNA1S, KGD4, PTGES3L, PGM1, MYOZ2, NDUFS2, KBTBD12, CFL2, AFG3L2, GYS1, ASB15, KPNA3, ASB11, MYOM1, ZNF106, NDUFA12, PPP1R3A, ACTN2, UQCRC2, CAV3, FILIP1,
MYH7, HCCS, HSPB2, SLCO5A1, KLHL24, RGS9BP, UTP11, NDUFB9, SYNPO2L, NDUFS7, ASB10, NT5C1A, SGCD, ALPK2, ENAM, FITM1, DCUN1D2, NDUFB4, PDE4DIP, CNBP, COPS4, NDUFS4, FSD2, EIF2B3, RAPSN,
SLC25A11, WWP1, ATP5PF, NDUFV3, COX6A2, NDUFA9, TXLNB, LINC01128, EPM2A, PRKN, PHTF2, MDH2, ADPRHL1, CAVIN4, SRL, AMPD1, HADHB, COQ3, TTN, RAD23A, AK1, SRPK3, BTBD1, LRRC14B, STYXL2
